Organism: Rattus norvegicus
Source: Rat Genome Database disease ontology annotations
Evidence codes: ISO sequence orthology

Genes annotated directly (2):
- Atp6v0a4 (ATPase H+ transporting V0 subunit a4): ISO from CTD; ISO from OMIM; ISO from ClinVar PMID:10973252
- Slc4a1 (solute carrier family 4 member 1 (Diego blood group)): ISO PMID:17409310

Disease: autosomal recessive distal renal tubular acidosis 3 with or without sensorineural hearing loss
A renal tubular transport disease characterized by the failure of the kidney to produce an appropriately acid urine in the presence of systemic metabolic acidosis or after acid loading, due to failure of hydrogen ion secretion or bicarbonate reabsorption in the distal nephron that has material basis in homozygous mutation in the ATP6N1B gene on chromosome 7q34.
Identifier: DOID:0061166
Synonyms: distal renal tubular acidosis 3, autosomal recessive; DRTA3; RENAL TUBULAR ACIDOSIS, DISTAL, 3, WITH OR WITHOUT SENSORINEURAL HEARING LOSS; RTADR
Parent terms: is a autosomal recessive disease; is a sensorineural hearing loss; is a Distal Renal Tubular Acidosis
